Organism: Caenorhabditis elegans
Source: Gene Ontology annotations
Aspect: biological process
Evidence codes: IBA biological aspect of ancestor; IMP mutant phenotype

Genes annotated directly (5):
- npp-1 (Nucleoporin Nup54 alpha-helical domain-containing protein): involved in, IMP PMID:16325795; IBA
- npp-22 (Nucleoporin ndc-1): involved in, IBA
- npp-3: involved in, IBA
- ima-3 (Importin subunit alpha-3): involved in, IMP PMID:11311162
- npp-19 (Nucleoporin NUP35): involved in, IBA

Further genes annotated to more specific terms (2):
- npp-13
- mel-28 (Protein mel-28)

GO term: nuclear pore organization
A process that is carried out at the cellular level which results in the assembly, arrangement of constituent parts, or disassembly of the nuclear pore.
Identifier: GO:0006999
Synonyms: nuclear pore organisation
Parent terms: is a nucleus organization; is a protein-containing complex organization
Child terms with annotated genes: nuclear pore complex assembly (3)
